Organism: Homo sapiens
Source: ChEA3 tissue library, endocrine glands
Content: genes co-expressed with the factor in samples of this tissue

Co-expressed genes (300):
RP11-113I24.1, GABARAPL3, AC008686.1, RP13-580B18.2, RP11-1072N2.2, RP11-138H8.4, RPS3AP1, RP11-123M21.2, RP11-366M4.17, RPGRIP1, LYPD4, RPS24P17, RPL12P34, SPO11, OR3A1, HORMAD2, PAX3, ENSAP1, OR8B7P, AC098831.4, HMGA1P3, RP11-560B16.5, OR8B6P, OR13C3, GARIN1B,
FHP1, PCDHB17P, PCDHGA10, HERC2P7, GNMT, KLRK1, HSPD1P11, CXorf58, RP3-514P16.1, SLC8A3, RP11-43P5.1, DDX50P2, RBFOX3, DRGX, RP11-467L19.8, ACTG1P19, HNRNPA3P12, RP11-603B24.1, MTMR8, SPATA22, LAMB4, RP11-257K9.8, DNAJC5G, RP11-680E19.1, SYNGR4,
RP11-266L9.1, RPL23AP62, RP5-1107A17.2, SMC1B, RP11-295H24.3, RPS15AP12, PRG4, SLC25A48, MGAT4EP, LPAR4, DRC7, RPL23AP28, DNMT3L, DIS3L, PRRG3, FGF23, FAUP2, ARHGAP42P5, RP11-6B6.3, RPS24P13, PDGFA, RP11-129B9.1, RANP4, RP11-65N13.6, RPS4XP9,
CCR6, H2AC1, CYLC2, RP3-399J4.2, TCP11, DBNDD1, RASGEF1B, RP11-462B18.1, PAGE2B, MIXL1, DNAH3, SRGAP1, HOXD10, NPM1P35, RAD51AP2, TPI1P1, PLEKHA3, PHACTR1, RPL6P25, AC108039.1, PXDNL, AC000367.1, RP11-277P12.6, GPR85, UBTFL11,
SUGT1P2, SCGB2A2, GMFB, AC006509.7, RP11-349N19.2, ARHGEF26, RP3-499B10.3, AC073055.2, ANP32BP3, RLN2, MYOG, CHST5, TNNI3K, CLDN11, IL10, CACNG2, FMNL1, RPSAP48, RP11-177B4.1, PLD5, RP11-567M21.3, SHC1P2, PCDHB5, PRAME, DDX4,
AL360294.1, UBTFL9, KCNJ15, RPSAP18, DNAJC21, TBX6, NCALD, FZD7, TPM4P1, HEPACAM, SINHCAFP3, MOGAT3, LUZP4, AC115617.2, RUNX3, REEP1, HMGN1P14, SCN11A, CCDC28A-AS1, SEPTIN12, SVOP, SCYL3, RBM8B, TNFSF13B, SPATA4,
CACNA1A, EEF1A1P31, TPM3P9, SUN3, ZDHHC22, FBXO45, MARCHF6, TEN1, RP11-149F8.3, BUB1, IL12B, BMPR1B, HORMAD1, TERB1, DPPA3, STK31, TCL1B, ZNF688, RP11-484L7.1, RPL12P13, PCDHB18P, EFNA5, NKX3-1, SCIN, SALL4,
RP11-307L3.2, UBE2N, HS3ST1, BEST2, MYADML, MSR1, RP11-290O12.1, SUSD5, AL928654.7, TEX11, PRR16, RP11-93O17.2, RP1-89D4.1, CNKSR2, RP11-29O13.1, RP11-312J18.5, NANOGP1, RP11-592N21.1, WIPF3, RPL23AP24, CCNB1IP1, CPAP, DCAF4L2, OTC, TEN1-CDK3,
SLC22A3, ARID5B, BTN3A2, SENP2, KCNJ3, GFOD1, PPM1K, RPSAP29, RP1-34L19.1, ACSM6, SSR1, MAST4, ST8SIA1, HNF4A, ADAMTS4, TTC17, ZNF302, MAEL, DDX50, PLAG1, YWHAQP5, HIF3A, RPS6P21, RP5-890O15.3, LINC03042,
SPEF2, RP11-38O23.4, CPEB1, AL592183.1, FAM124A, APOOL, CHMP4B, VRK3, HTATSF1P1, ZNF26, CARMIL1, PPM1N, TP73, KNL1, HS3ST3B1, CLN8, CFAP210, ARSG, SP110, ANKS1B, DPP6, NOG, TMEM39A, USP8, FH,
APOBEC3G, CKLF-CMTM1, RPL23AP15, GABRP, RPL5P12, CALM2P2, CYP2C19, RPSAP53, IL40, MTHFD2P1, EGLN3, RPS6KL1, RPS6KA6, PKP2, MTND1P32, ZNG1E, CELF4, AMER2, LCMT2, TRIM16, DNMT3A, B3GAT2, FAM133A, ADH6, AXDND1,
AC005086.2, KLLN, RHEBL1, EYA1, SLC6A20, LRRC37A9P, KAT7, DNAL1, CABP4, FHIT, VAV1, GRIN2A, LINC00933, RP11-694O4.1, SLC2A4, BUB3P1, PRRT2, MAFF, AC009487.6, RNF122, MORC2, C3orf70, TUBB8, NOX4, NEUROD2

Transcription factor: BACH2 (BACH transcriptional regulator 2)
